# PMC8477010-Table 7.XLSX-C5 BP - Up-Unnamed 12

Organism: Homo sapiens
Source: Enrichr library Rummagene signatures
Set type: gene sets mined from supplementary tables of open-access papers
Resource: https://rummagene.com/

Labelled up (490):
AAR2 ACIN1 ADAR ADARB1 ADARB2 AFF2 AHCYL1 AKAP8L ALKBH5 ALYREF APOBEC1 APP AQR ARB2A ARL6IP4 ARNT ATF4 ATM AURKAIP1 BARD1 BCAS2 BRDT BUD13 BUD31 C1QBP
C5AR1 CACTIN CASC3 CCAR1 CCAR2 CCNB1 CCNH CCNT1 CD2BP2 CDC40 CDC5L CDC73 CDK11A CDK11B CDK12 CDK13 CDK7 CDK9 CEBPG CELF1 CELF2 CELF3 CELF4 CELF5 CELF6
CHERP CHTOP CIRBP CIRSR CLASRP CLNS1A CLP1 CMTR1 CMTR2 CNOT6L CPEB1 CPEB3 CPSF1 CPSF2 CPSF3 CPSF4 CPSF4L CPSF6 CPSF7 CRNKL1 CSDC2 CSTF1 CSTF2 CSTF2T CSTF3
CTNNBL1 CTR9 CWC15 CWC22 CWC25 CWC27 DAZAP1 DBR1 DCP2 DCPS DDIT3 DDX1 DDX17 DDX20 DDX23 DDX39A DDX39B DDX41 DDX42 DDX46 DDX47 DDX5 DHX15 DHX16 DHX35
DHX36 DHX38 DHX40 DHX8 DHX9 DNAJC8 DYRK1A ECD EFTUD2 EIF4A3 ELAVL1 ELAVL2 ELAVL4 ERCC2 ERCC3 ERN1 ERN2 EXOSC10 EXOSC4 FASTKD4 FASTKD5 FIP1L1 FLNA FMR1 FRG1
FUS GCFC2 GEMIN2 GEMIN4 GEMIN5 GEMIN6 GEMIN7 GEMIN8 GPATCH1 GPKOW GRSF1 GTF2F1 GTF2F2 GTF2H1 GTF2H3 GTF2H4 GTF2H5 HABP4 HIF1A HIPK3 HNRNPA0 HNRNPA1 HNRNPA1L2 HNRNPA1L3 HNRNPA2B1
HNRNPA3 HNRNPC HNRNPCL1 HNRNPCL2 HNRNPCL4 HNRNPD HNRNPF HNRNPH1 HNRNPH2 HNRNPH3 HNRNPK HNRNPL HNRNPLL HNRNPM HNRNPR HNRNPU HNRNPUL1 HSF1 HSPA8 HTATSF1 IK IWS1 JMJD6 KDM1A KHDRBS1
KHDRBS2 KHDRBS3 KHSRP KIN LEO1 LGALS3 LMO2 LSM1 LSM10 LSM11 LSM2 LSM3 LSM4 LSM5 LSM6 LSM7 LSM8 LUC7L LUC7L2 LUC7L3 MAGOH MAGOHB MBNL1 MBNL2 MED1
METTL14 METTL16 METTL3 MFAP1 MNAT1 MTPAP MTREX NAA11 NCBP1 NCBP2 NCBP2L NCBP3 NELFE NOCT NONO NOVA1 NOVA2 NSRP1 NUDT21 NUP98 PABPC1 PABPC1L PABPC3 PABPN1 PAF1
PAN2 PAN3 PAPOLA PAPOLG PCBP1 PCBP2 PCBP3 PCF11 PDCD11 PDCD7 PDE12 PHF5A PHRF1 PLRG1 PNN PNPT1 POLDIP3 POLR2A POLR2B POLR2C POLR2D POLR2E POLR2F POLR2G POLR2H
POLR2I POLR2J POLR2J2 POLR2J3 POLR2K POLR2L PPARD PPARGC1A PPIE PPIL1 PPIL3 PPP1R8 PPP4R2 PPWD1 PQBP1 PRCC PRDX6 PRKACA PRMT5 PRMT7 PRMT9 PRP4K PRPF18 PRPF19 PRPF3
PRPF31 PRPF38A PRPF38B PRPF39 PRPF4 PRPF40A PRPF40B PRPF6 PRPF8 PSIP1 PTBP1 PTBP2 PTBP3 PTCD2 PUF60 QKI RALY RBBP6 RBFOX1 RBFOX2 RBFOX3 RBM10 RBM11 RBM15 RBM15B
RBM17 RBM19 RBM20 RBM22 RBM24 RBM25 RBM26 RBM27 RBM28 RBM3 RBM38 RBM39 RBM4 RBM41 RBM42 RBM4B RBM5 RBM7 RBMX RBMX2 RBPMS RBPMS2 REST RNASEL RNF113A
RNF20 RNF40 RNGTT RNMT RNPC3 RNPS1 RPRD1A RPRD1B RPRD2 RPUSD3 RRP1B RSRC1 SAFB SAFB2 SAP18 SARNP SART1 SART3 SCAF1 SCAF11 SCAF8 SCNM1 SETX SF1 SF3A1
SF3A2 SF3A3 SF3B1 SF3B2 SF3B3 SF3B4 SF3B5 SF3B6 SFPQ SFSWAP SLBP SLTM SLU7 SMN1 SMN2 SMNDC1 SMU1 SNRNP200 SNRNP25 SNRNP27 SNRNP35 SNRNP40 SNRNP48 SNRNP70 SNRPA
SNRPA1 SNRPB SNRPB2 SNRPC SNRPD1 SNRPD2 SNRPD3 SNRPE SNRPF SNRPG SNRPGP15 SNRPN SNUPN SNURF SNW1 SON SOX17 SOX18 SREBF1 SREK1 SREK1IP1 SRF SRPK1 SRPK2 SRPK3
SRRM1 SRRM2 SRRM4 SRRT SRSF1 SRSF10 SRSF11 SRSF12 SRSF2 SRSF3 SRSF4 SRSF5 SRSF6 SRSF7 SRSF9 SSB SSU72 STAT3 STRAP SUGP2 SUPT5H SUPT6H SYF2 SYMPK SYNCRIP
TARDBP TFCP2 TFIP11 TGS1 THOC1 THOC2 THOC3 THOC5 THOC6 THOC7 THRAP3 TIA1 TP53 TRA2A TRA2B TRUB2 TSEN15 TSEN2 TSEN34 TSEN54 TTF2 TUT1 TXNL4A TXNL4B U2AF1
U2AF1L4 U2AF2 U2SURP UBL5 UPF1 UPF3B USP39 USP4 USP49 WBP11 WBP4 WDR33 WDR77 WDR83 WTAP XAB2 XRN1 XRN2 YBX1 YTHDC1 ZBTB1 ZBTB7A ZC3H10 ZC3H11A ZC3H11B
ZC3H13 ZC3H14 ZC3H3 ZCCHC8 ZCRB1 ZFP36L1 ZMAT2 ZMAT5 ZNF326 ZNF473 ZNF830 ZPR1 ZRANB2 ZRSR2 ZRSR2P1

Study: PMC8477010
